LHX4 (LIM homeobox 4)
Homo sapiens, ChEA3 tissue library, lung

Content: genes co-expressed with the factor in samples of this tissue

Co-expressed genes (299):
ZNF507, ABCC2, EHBP1, BMS1P22, SNX18P3, DUXAP9, TAS2R3, AKR1C2, MC1R, GPR135, LDHAL6B, ANKRD18A, DNM1, NPIPB9, NBEA, CICP16, ACACA, AL589743.1, BP-21264C1.1, JAKMIP3, CTD-2010I16.1, RAB11FIP1P1, NFAT5, AC004022.8, GLIS3,
RP11-274J7.3, ANKRD18B, GEN1, RP11-367O10.1, RP11-357E16.1, MID1, CTD-2146O16.1, ZNF518A, MTCL1, RP11-392E22.9, SMG1P6, CSPG4P11, VPS13A, ARHGEF28, PSMD10P1, CNTNAP3P2, OR13H1, MAMDC4, MTUS1, ANKRD20A5P, CNTNAP3, AC073109.2, ZNF658B, BIRC6, MYO1E,
SF3A3P1, AKR1C1, TBX18, SMG1, HERC2P2, RP11-470B22.1, OR13K1P, NBPF22P, TAS2R19, MARCKSL1P1, ABCC3, RP11-219A15.1, FBXW10B, PDE8A, HERC2, SARM1, AP000769.1, DNASE1L2, RP11-496I2.5, SLCO1C1, KYNU, CLDN20, SLCO1B3, SNX18P12, NDUFB4P2,
TAS2R20, RBM17P2, SLC23A2, RP11-385D13.1, LGSN, CNTNAP3B, BMS1P2, ADAMTS10, DNHD1, AOPEP, SLFNL1, LIG3, SMG1P5, TAS2R50, ASIC3, SNX18P10, NUTM2A, NDUFS5P1, CDY5P, CDY9P, PAPPA, CTD-2571E19.3, SCAND3P1, CTD-2104P17.1, RFX7,
EYA4, RALGAPA1P1, NF1, SNX18P1Y, USP34, RP11-30L15.4, LINC01347, FANCC, PHKA2, KIAA0319, NCOA3, RP11-241F15.10, CPEB2, IFNE, PROB1, NRCAM, AC018463.4, SNX18P7, TAS2R63P, BMS1P1, AC003989.4, OR1AA1P, DIP2C-AS1, RAD50, DMXL2,
TYRO3P, INTS2, SNX18P13, DENND11, BX004987.1, ST6GAL2, TBC1D8, ZNF780B, RP5-1049G16.4, ZNF207, KCTD9P1, EID3, IGF1R, RP11-241F15.1, SPIN3, CPLANE1, KANSL1, GAPDHS, TRPM7, ZFP41, RBM17P3, LRRC37A2, SPDYE16, SLC7A11, FAM186B,
PDE4D, ANAPC1, CTD-2083E4.5, LA16C-60H5.7, TASOR2, GPATCH2L, KIAA1549, AGFG1, IGF2BP1, RP11-575G13.2, RP11-403F21.4, RBM12B, SYNE2, TRPV1, NEURL4, LRP8, AHNAK2, CASTOR3P, AGGF1P2, HEATR5A, RP11-631M21.7, PFN1P2, SCN8A, TEX55, RP11-426K3.1,
TAOK1, ICE2, PARD3, DDX18P5, RP13-210D15.8, PCDHA8, FBXW8, RP11-384K6.6, STAG3, NAA25, RP11-619A10.1, PARG, LRRC37A4P, EP400, RP3-406A7.5, SLC35B4, CYP4F35P, KIAA0753, RP5-862P8.2, BLTP2, RYKP1, POLR1A, DNA2, MAP7, NANOGP6,
GABRE, MAPK6P3, RP11-289A15.1, ALDH7A1P1, MLLT10, GTF2I, CYB5B, NPEPPS, MAP3K12, SETD5, RP11-513D4.1, FBXO22, RP11-745H7.1, TAS2R46, EDRF1, KNTC1, RP11-317B17.4, SMC6, TRRAP, HECTD4, ZNF609, TAS2R18P, ALOX12P2, TAS2R6P, DDI1,
FDPSP7, TICRR, SPDYE5, VMP1, RP11-958N24.2, PDZD8, IPO9, SPATA31G1, POGLUT2P1, STAG3L5P, ABCC1, DGKD, HNRNPA1P14, SREK1, UHRF2P1, HUWE1, NUTM2B, GPR75, PDE10A, DHX57, AC112229.1, SLC22A5, LRRC37BP1, INVS, ZKSCAN2,
GOLGA8H, RNF213, FLVCR1, PDPK2P, SMG1P3, CDK12, RP11-188C12.2, SMAD2, RP11-757O6.6, POLA1, YJEFN3, MYEF2, TRPC1, NR2E3, MZF1, RP1-154J13.2, NUTM2D, AGAP9, LRRC37A3, FAN1, RP11-18B3.2, RPL6P7, EIF3FP1, CICP14, OR5BH1P,
NRG1, CAD, PHKA1, CRYZP1, MYO18A, RP11-504G3.4, ZNF75BP, RP11-419L9.1, BEND3P3, DOCK5, UBE2L2, NCBP1, WRN, SNX18P25, RALGAPB, ACBD6, ALPK2, RP11-767L7.1, TNPO1, AADACP1, DCLK2, RBM12, ANKRD26, RP11-343C2.10
